GO term: structural molecule activity
Species: Drosophila melanogaster
Database: Gene Ontology annotations
Description: The action of a molecule that contributes to the structural integrity of a complex.
Identifier: GO:0005198
Parent terms: is a molecular_function
Child terms with annotated genes: structural constituent of ribosome (286); structural constituent of cytoskeleton (38); extracellular matrix structural constituent (36); structural constituent of eye lens (4); structural constituent of egg chorion (11); structural constituent of muscle (14); structural constituent of vitelline membrane (3); structural constituent of peritrophic membrane (2); structural constituent of nuclear pore (22); structural constituent of chromatin (117); structural constituent of cuticle (157); structural molecule activity conferring elasticity (2); structural constituent of synapse (4); bioadhesive activity (7); protein complex scaffold activity (14)
Aspect: molecular function
Further genes annotated only to more specific terms: 663
Evidence codes: IBA biological aspect of ancestor; IDA direct assay; IEA electronic annotation; IMP mutant phenotype; ISM sequence model; ISS sequence or structural similarity; NAS non-traceable author statement; TAS traceable author statement

Genes annotated directly (20):
- Arc1 (Activity-regulated cytoskeleton associated protein 1): enables, IDA PMID:31907439
- Arc2 (Activity-regulated cytoskeleton associated protein 2): enables, IDA PMID:31907439
- bcn92 (bcn92): enables, ISS; IBA
- Cdc50 (Cell division cycle 50): enables, ISS
- CG32267 (uncharacterized protein): enables, TAS PMID:39575538
- CG34200 (uncharacterized protein): enables, TAS PMID:39575538
- CG41128 (uncharacterized protein): enables, IDA PMID:38253420
- ctp (cut up): enables, IDA (has input Panx; part of transposable element silencing by piRNA-mediated heterochromatin formation) PMID:33538693; IDA PMID:33574069
- Dark (Death-associated APAF1-related killer): enables, IDA (has input Dronc; part of apoptosome) PMID:21220123
- Flo1 (Flotillin 1): enables, NAS PMID:9573373
- Flo2 (Flotillin 2): enables, NAS PMID:9573373
- hoka (hoka): enables, IMP PMID:33589496
- Mcr (Macroglobulin complement-related): enables, IMP PMID:24496625
- Mst87F (Male-specific RNA 87F): enables, ISM PMID:2835228
- ND-ACP (NADH dehydrogenase (ubiquinone) acyl carrier protein): enables, ISS
- Sec13 (Secretory 13): enables, IEA; ISS; IBA
- Sec31 (Secretory 31): enables, ISS; IBA
- Skel (Skeletor): enables, IDA PMID:11134070
- Tom7 (Translocase of outer membrane 7): enables, TAS PMID:39575538
- Vps25 (Vacuolar protein sorting 25): enables, ISS; IBA

Genes annotated directly: enables, IEA (18):
Nuak alpha-Cat gammaCOP LamC Nup44A CG13144 betaCOP Syn2 sls CG15772 epsilonCOP cora Clc Chc Vinc Syn1 beta'COP alphaCOP

Genes annotated directly: enables, IBA (50):
- bves (bves)
- Ccp84Aa (Ccp84Aa)
- Ccp84Ab (Ccp84Ab)
- Ccp84Ac (Ccp84Ac)
- Ccp84Ad (Ccp84Ad)
- Ccp84Ae (Ccp84Ae)
- Ccp84Af (Ccp84Af)
- Ccp84Ag (Ccp84Ag)
- CG13670 (uncharacterized protein)
- CG34461 (uncharacterized protein)
- CG34462 (uncharacterized protein)
- CG42367 (uncharacterized protein)
- Cpr23B (Cuticular protein 23B)
- Cpr30B (Cuticular protein 30B)
- Cpr30F (Cuticular protein 30F)
- Cpr31A (Cuticular protein 31A)
- Cpr35B (Cuticular protein 35B)
- Cpr50Ca (Cuticular protein 50Ca)
- Cpr50Cb (Cuticular protein 50Cb)
- Cpr51A (Cuticular protein 51A)
- Cpr56F (Cuticular protein 56F)
- Cpr57A (Cuticular protein 57A)
- Cpr5C (Cuticular protein 5C)
- Cpr62Ba (Cuticular protein 62Ba)
- Cpr62Bb (Cuticular protein 62Bb)
- Cpr62Bc (Cuticular protein 62Bc)
- Cpr64Aa (Cuticular protein 64Aa)
- Cpr64Ab (Cuticular protein 64Ab)
- Cpr64Ac (Cuticular protein 64Ac)
- Cpr64Ad (Cuticular protein 64Ad)
- Cpr66Cb (Cuticular protein 66Cb)
- Cpr66D (Cuticular protein 66D)
- Cpr67B (Cuticular protein 67B)
- Cpr72Eb (Cuticular protein 72Eb)
- Cpr72Ec (Cuticular protein 72Ec)
- Cpr76Ba (Cuticular protein 76Ba)
- Cpr76Bb (Cuticular protein 76Bb)
- Cpr76Bc (Cuticular protein 76Bc)
- Cpr76Bd (Cuticular protein 76Bd)
- Cpr92A (Cuticular protein 92A)
- Cpr92F (Cuticular protein 92F)
- Crys (Crystallin)
- CSN1a (COP9 signalosome subunit 1a)
- CSN1b (COP9 signalosome subunit 1b)
- Edg84A (Ecdysone-dependent gene 84A)
- resilin (resilin)
- Rpn6 (Regulatory particle non-ATPase 6)
- Rpn7 (Regulatory particle non-ATPase 7)
- Rpn9 (Regulatory particle non-ATPase 9)
- shot (short stop)
